GO term: negative regulation of sodium ion transport
Species: Canis lupus familiaris
Database: Gene Ontology annotations
Description: Any process that decreases the frequency, rate or extent of the directed movement of sodium ions (Na+) into, out of or within a cell, or between cells, by means of some agent such as a transporter or pore.
Identifier: GO:0010766
Parent terms: is a regulation of sodium ion transport; is a negative regulation of monoatomic ion transport
Regulates: negatively regulates sodium ion transport
Child terms with annotated genes: negative regulation of sodium ion transmembrane transport (4)
Aspect: biological process
Evidence codes: IBA biological aspect of ancestor; IEA electronic annotation

Genes annotated directly (5):
- NEDD4 (NEDD4 E3 ubiquitin protein ligase): involved in, IEA
- NEDD4L (NEDD4 like E3 ubiquitin protein ligase): involved in, IEA
- WNK1 (WNK lysine deficient protein kinase 1): involved in, IBA
- WNK2 (WNK lysine deficient protein kinase 2): involved in, IBA
- WNK4 (WNK lysine deficient protein kinase 4): involved in, IBA

Further genes annotated to more specific terms (3):
- STK39 (serine/threonine kinase 39)
- OSR1 (odd-skipped related transcription factor 1)
- COMMD1 (copper metabolism domain containing 1)
